Organism: Pseudomonas aeruginosa PAO1
Source: Gene Ontology annotations
Aspect: biological process
Evidence codes: IBA biological aspect of ancestor

Genes annotated directly (1):
- PA3638 (tRNA(Ile)-lysidine synthase): involved in, IBA

GO term: tRNA wobble base lysidine biosynthesis
The process in which the carbonyl of cytosine at position 34 of a tRNA is post-transcriptionally replaced by lysine.
Identifier: GO:0002136
Parent terms: is a tRNA wobble cytosine modification
